microRNA set: GO0048703 embryonic viscerocranium morphogenesis
Species: Homo sapiens
Database: miEAA, miRWalk GO mature

microRNAs (24):
hsa-let-7b-5p, hsa-let-7c-5p, hsa-let-7e-5p, hsa-miR-1-3p, hsa-miR-1180-3p, hsa-miR-124-3p, hsa-miR-125b-5p, hsa-miR-186-5p, hsa-miR-193b-3p, hsa-miR-196a-5p, hsa-miR-21-5p, hsa-miR-223-3p, hsa-miR-26b-5p, hsa-miR-296-3p, hsa-miR-324-5p, hsa-miR-326, hsa-miR-331-3p, hsa-miR-335-5p, hsa-miR-338-3p, hsa-miR-375-3p, hsa-miR-484, hsa-miR-744-5p, hsa-miR-92a-3p, hsa-miR-98-5p
